GO0012505 endomembrane system
Rattus norvegicus, miEAA, miRWalk GO mature

microRNAs (3):
- rno-miR-150-5p
- rno-miR-290
- rno-miR-342-3p
